Set: PMC3162305__F4
Species: Homo sapiens
Database: Harmonizome dataset PFOCR Pathway Figure Associations 2023
Description: Oncostatin M signaling pathway (Pathway Figure Optical Character Recognition, )
Study: PMC3162305
Link: https://pfocr.wikipathways.org/figures/PMC3162305__F4.html
Set type: pathway

Genes (10):
- ELK1 (ETS transcription factor ELK1)
- MMP3 (matrix metallopeptidase 3)
- MT2A (metallothionein 2A)
- PLAU (plasminogen activator, urokinase)
- GRB2 (growth factor receptor bound protein 2)
- MAK (male germ cell associated kinase)
- TIMP3 (TIMP metallopeptidase inhibitor 3)
- OSMR (oncostatin M receptor)
- EPAS1 (endothelial PAS domain protein 1)
- OSM (oncostatin M)
